Organism: Homo sapiens
Source: ChEA3 tissue library, colon
Content: genes co-expressed with the factor in samples of this tissue

Co-expressed genes (300):
NID1, ANGPT2, ITGB3, GIPC3, CETP, CASP12, ESM1, LDB2, ABCA4, AC112198.1, FBXL7, VWFP1, COL4A2, PECAM1, FLT4, GPRC5B, TIE1, TDRD10, PODXL, PDE2A, TM4SF18, ERG, TSPAN18, MYCT1, RPS6KA2,
TGFBR2, TBX1, GNG11, HOXD4, EPAS1, HCRTR1, EFEMP1, CD34, CDH5, LAMB2, P4HA3, TMEM235, VWF, THSD1, KLHL4, AFAP1L1, PCDH12, PIEZO2, ZNF521, KDR, ECSCR, RHOJ, GPIHBP1, PLXND1, CYB5R3,
FGD5, TCF4, COL4A1, DIPK2B, CDH13, RP11-693N9.2, PCDHGB7, PEAR1, MMRN1, RELN, EXOC3L1, NRN1, CALCRL, NRP2, CAVIN2, PROX1, ZDHHC14, CNN3, IL6ST, EDNRB, TCF7L1, LRRC70, PLSCR4, CSGALNACT1, LAMA4,
TIMP3, DOCK6, ROBO4, RPL13AP5, TEAD2, PRCP, FAR2P2, TAL1, SLC30A3, KCTD12, HECW2, NTN4, GRB10, GLRB, SDC3, ANKRD55, SELENON, DOCK9, AC009336.19, CLEC4M, GJA1, SHE, ELAPOR2, ARHGEF15, GIMAP8,
BMP6, BEND3P2, BMX, VIM, ENTREP1, RAMP3, SULT1C4, RASIP1, SHROOM4, PIP5K1C, A4GALT, HSPG2, RAPGEF4, MPDZ, TNFAIP1, QRFPR, PPP1R16B, LRRC32, MYH10, ART4, ALDH1A1, LAMP3, EXOC6, WWTR1, ECE1,
MID2, AC255361.1, SNED1, EGFL7, CRIM1, HYAL2, LEPR, RP11-599J14.2, RASGRF2, PDPN, CYP2AC1P, HERC2P2, BCL6B, CD99L2, ABCB10P4, TIPE3, FZD4, SIRPA, GALNT18, OR1L8, GASK1B, HOXD8, ADCY4, TEK, KIF17,
CYP26C1, S1PR1, AC073621.2, SMCO3, CDK2AP2P2, SLC2A12, SPHK1, DCHS1, NUAK1, NRG3, APLP2, HMGN2P15, CCDC188, IGFBP4, ADGRL4, SOX18, SYNPO, NTAN1, ARMCX2, PDGFB, SEMA3G, GRAPL, ARHGEF7, ADGRF5, CH17-296N19.1,
SHC1, TIMP2, CIMAP1D, RIMKLB, WSB1, OTOF, ARAP3, OPN1LW, HNRNPUP1, ARHGAP31, FLI1, MOV10L1, SORBS2, GRAP, CNTNAP3P2, HOXD10, TRPV4, PCDHGA9, KANK3, MRPL50P2, ENG, HHIP, SEC14L1, PAPLN, TMEM109,
PKHD1L1, ALPK3, EHD2, CNTNAP1, PXDN, FTH1P15, DIPK1B, SEPTIN5, PREX2, PXDC1, KCNIP1, MRC1, ITPRIP, MYLK2, ST6GALNAC3, ZNF362, RTL8B, CLEC14A, SRPX, PSG8, CCM2L, HEY1, RP11-51F16.8, ARHGEF17, PTGER4P2,
RP11-1012A1.7, MRGPRX4, LAYN, ISY1-RAB43, CTD-2224J9.8, TNS2, ABLIM3, TMEM255B, PCDHGB2, RP11-435F17.3, PALM, SASH1, THBS1, ZNF541, TSPAN9, PPM1F, ARHGAP23, PLCG1, TMOD2, ARHGAP17, RP11-740N7.4, SNCA, USP13, ELK3, FMNL3,
DNAJC5G, NLGN4Y, SMYD2, FAM171A1, PLXNA2, LMO2, CTD-3148I10.9, CDK2AP1, MEF2C, CARD6, COX6A1P2, MEGF8, KLHDC8B, CNRIP1, RP11-82H13.2, TXNDC5, TSPAN14, NFE2L1, EMCN, PLPP1, GNAI2, BOK, EPHB4, ADGRF5P2, DOCK4,
UAP1L1, RIPOR1, GNA12, PCDHGA11, L3MBTL3, RP11-101E5.7, ANKRD1, DYSF, TRIL, CD99, FLRT2, JCAD, TNFSF18, LDOC1, ARRB1, NDRG4, PALM2AKAP2, RP11-459D22.1, FOXC2, RP11-382A20.3, LRRC8C, RGS3, GBGT1, HEPN1, RP11-798K23.5

Transcription factor: HOXD9 (homeobox D9)
